# HP_HYPOCHROMIC_MICROCYTIC_ANEMIA

Organism: Homo sapiens
Source: MSigDB 2026.2.Hs, Human Phenotype Ontology

Hypochromic microcytic anemia. A type of anemia characterized by an abnormally low concentration of hemoglobin in the erythrocytes and lower than normal size of the erythrocytes. [https://orcid.org/0000-0002-0736-9199]

Members (25):
C2orf69, ABCB7, CP, HBA1, TMPRSS6, TAFAZZIN, HSCB, TRNT1, CARD10, BCL11A, ATRX, LAMA3, SLC11A2, LPIN2, SHPK, OSTM1, HBB, DNAJC19, KARS1, HBA2, HBG2, HBG1, STEAP3, KLF1, ALAS2

Exact source: HP:0004840
